Relations of Homo sapiens USHBP1 in curated interaction databases, through Pathway Commons

USHBP1 interacts with ABHD11 (IntAct/BioGRID) [PMID 32296183]; ABI2 (IntAct/BioGRID) [PMID 32296183]; ABLIM1 (IntAct/BioGRID/HPRD) [PMID 16189514]; ACMSD (IntAct/BioGRID) [PMID 32296183]; AIRIM (IntAct/BioGRID) [PMID 25416956]; AKAP9 (IntAct/BioGRID) [PMID 25416956]; ANKRD33 (IntAct/BioGRID) [PMID 32296183]; ANKRD36BP1 (IntAct/BioGRID) [PMID 25416956]; ARFIP2 (IntAct/BioGRID) [PMID 25416956]; ARMC5 (IntAct/BioGRID) [PMID 32296183]; ARNT2 (IntAct/BioGRID) [PMID 24722188]; ASB15 (IntAct/BioGRID) [PMID 32296183]; ATP5PO (IntAct/BioGRID) [PMID 25416956]; B2M (IntAct) [PMID 20064372]; BCAS2 (IntAct/BioGRID) [PMID 32296183]; BCL10 (IntAct/BioGRID) [PMID 21988832]; BCL2L11 (IntAct/BioGRID) [PMID 32296183]; BET1 (IntAct/BioGRID/HPRD) [PMID 16189514]; BEX2 (IntAct/BioGRID) [PMID 32296183]; BEX3 (IntAct/BioGRID) [PMID 25416956, 32296183]; BFSP1 (IntAct/BioGRID) [PMID 32296183]; BFSP2 (IntAct/BioGRID) [PMID 25910212, 32296183]; BICRAL (IntAct/BioGRID) [PMID 32296183]; BLOC1S1 (IntAct/BioGRID) [PMID 32296183]; BLZF1 (IntAct/BioGRID) [PMID 32296183].
USHBP1 interacts with BORCS6 (IntAct/BioGRID) [PMID 32296183]; BRAT1 (IntAct/BioGRID) [PMID 32296183]; BRPF1 (IntAct/BioGRID) [PMID 32296183]; C1orf216 (IntAct/BioGRID/HPRD) [PMID 16189514, 25416956, 32296183]; C21orf58 (BioGRID) [PMID 32296183]; CBY2 (IntAct/BioGRID) [PMID 32296183]; CCDC103 (IntAct/BioGRID) [PMID 32296183]; CCDC116 (IntAct/BioGRID) [PMID 25416956, 32296183]; CCDC120 (IntAct/BioGRID/HPRD) [PMID 16189514, 25416956]; CCDC121 (IntAct/BioGRID) [PMID 25416956]; CCDC146 (IntAct/BioGRID) [PMID 25416956, 32296183]; CCDC148 (IntAct/BioGRID) [PMID 25416956]; CCDC187 (BioGRID) [PMID 32296183]; CCDC196 (IntAct/BioGRID) [PMID 32296183]; CCDC197 (IntAct/BioGRID) [PMID 32296183]; CCDC22 (IntAct/BioGRID) [PMID 25416956]; CCDC24 (IntAct/BioGRID) [PMID 25416956, 32296183]; CCDC28A (BioGRID) [PMID 32296183]; CCDC33 (IntAct/BioGRID/HPRD) [PMID 16189514, 32296183]; CCDC42 (IntAct/BioGRID) [PMID 32296183]; CCDC87 (IntAct/BioGRID) [PMID 25416956]; CCHCR1 (IntAct/BioGRID) [PMID 25416956, 29892012, 32296183]; CCNK (IntAct/BioGRID) [PMID 16189514]; CDC37 (IntAct/BioGRID) [PMID 32296183]; CDC5L (IntAct/BioGRID) [PMID 32296183].
USHBP1 interacts with CDKN1A (IntAct/BioGRID) [PMID 32296183]; CENPP (IntAct/BioGRID) [PMID 25416956, 32296183]; CEP63 (IntAct/BioGRID/HPRD) [PMID 16189514, 32296183]; CEP68 (IntAct/BioGRID) [PMID 25416956, 32296183]; CFAP206 (IntAct/BioGRID) [PMID 25416956]; CHCHD3 (IntAct/BioGRID) [PMID 25416956]; CNNM3 (IntAct/BioGRID) [PMID 25416956, 32296183]; COPS4 (IntAct/BioGRID/HPRD) [PMID 16189514, 25416956, 26871637]; COPS6 (IntAct/BioGRID) [PMID 32296183]; COPS8 (IntAct/BioGRID) [PMID 25416956]; CTNNA3 (IntAct/BioGRID) [PMID 32296183]; CTNNBIP1 (IntAct/BioGRID) [PMID 25416956]; CTTNBP2NL (IntAct/BioGRID) [PMID 25416956]; CYTH4 (IntAct/BioGRID) [PMID 32296183]; DCTN2 (IntAct/BioGRID) [PMID 32296183]; DCTN3 (IntAct/BioGRID) [PMID 32296183]; DEPP1 (IntAct/BioGRID/HPRD) [PMID 16189514]; DEUP1 (IntAct/BioGRID) [PMID 32296183]; DTNB (IntAct/BioGRID) [PMID 25416956, 32296183]; DYDC1 (IntAct/BioGRID/HPRD) [PMID 16189514, 25416956, 32296183]; EIF4E2 (IntAct/BioGRID) [PMID 25416956]; ENKD1 (IntAct/BioGRID) [PMID 32296183]; ERCC1 (IntAct/BioGRID) [PMID 25416956]; EXOC7 (IntAct/BioGRID/HPRD) [PMID 16189514, 32296183]; EXOC8 (IntAct/BioGRID/HPRD) [PMID 16189514, 32296183].
USHBP1 interacts with FAM107A (IntAct/BioGRID/HPRD) [PMID 16189514, 25416956]; FAM110A (IntAct/BioGRID) [PMID 25416956, 32296183]; FAM124B (IntAct/BioGRID) [PMID 25416956]; FAM161B (IntAct/BioGRID) [PMID 32296183]; FANCG (IntAct/BioGRID/HPRD) [PMID 10688190, 16189514, 19447967, 26871637]; FATE1 (IntAct/BioGRID/HPRD) [PMID 16189514]; FBF1 (IntAct/BioGRID) [PMID 16189514, 25416956]; FCHSD2 (IntAct/BioGRID) [PMID 32296183]; FCRL5 (IntAct/BioGRID) [PMID 32296183]; FTL (IntAct/BioGRID) [PMID 25416956]; GAS8 (IntAct/BioGRID) [PMID 32296183]; GATAD2B (IntAct/BioGRID) [PMID 25416956]; GCC1 (IntAct/BioGRID/HPRD) [PMID 16189514]; GEM (IntAct/BioGRID) [PMID 32296183]; GFI1B (IntAct/BioGRID/HPRD) [PMID 16713569]; GIT2 (BioGRID) [PMID 21988832]; GMCL2 (IntAct/BioGRID) [PMID 25416956]; GNG4 (IntAct/BioGRID) [PMID 25416956]; GOLGA6L9 (IntAct/BioGRID) [PMID 32296183]; GOLGA8DP (IntAct) [PMID 25416956]; GOLGA8EP (BioGRID) [PMID 25416956]; GOLGA8F (IntAct/BioGRID) [PMID 25416956]; GOLGA8G (IntAct) [PMID 25416956]; GPSM1 (IntAct/BioGRID/HPRD) [PMID 16189514]; GPSM3 (IntAct/BioGRID) [PMID 25416956].
USHBP1 interacts with GTF2H1 (BioGRID) [PMID 21988832]; HAUS1 (IntAct/BioGRID) [PMID 25416956]; HAUS8 (IntAct/BioGRID) [PMID 32296183]; HGS (IntAct/BioGRID/HPRD) [PMID 16189514, 26871637]; HMG20A (IntAct/BioGRID) [PMID 32296183]; HMG20B (IntAct/BioGRID) [PMID 32296183]; HYI (BioGRID) [PMID 32296183]; IFT20 (IntAct/BioGRID) [PMID 25416956]; IL16 (IntAct/BioGRID/HPRD) [PMID 16189514, 32296183]; IMP3 (IntAct/BioGRID) [PMID 25416956, 32296183]; ING3 (IntAct/BioGRID) [PMID 25416956]; INPP1 (BioGRID) [PMID 24722188]; INTS4 (IntAct/BioGRID) [PMID 25416956]; ITGB3BP (IntAct/BioGRID) [PMID 32296183]; KANK2 (IntAct/BioGRID) [PMID 32296183]; KANSL1 (IntAct/BioGRID) [PMID 16189514]; KIAA0753 (IntAct/BioGRID) [PMID 25416956]; KLC3 (IntAct/BioGRID) [PMID 25416956, 32296183]; KLC4 (IntAct/BioGRID) [PMID 25416956]; KLHL38 (IntAct/BioGRID) [PMID 25416956, 32296183]; KLHL42 (IntAct/BioGRID/HPRD) [PMID 16189514]; KPNA2 (IntAct/BioGRID) [PMID 25416956]; KRT14 (IntAct/BioGRID) [PMID 32296183]; KRT15 (IntAct/BioGRID/HPRD) [PMID 16189514]; KRT16 (IntAct/BioGRID) [PMID 32296183].
USHBP1 interacts with KRT19 (IntAct/BioGRID/HPRD) [PMID 16189514]; KRT20 (IntAct/BioGRID) [PMID 25416956]; KRT26 (IntAct/BioGRID) [PMID 32296183]; KRT27 (IntAct/BioGRID) [PMID 32296183]; KRT28 (IntAct/BioGRID) [PMID 32296183]; KRT31 (IntAct/BioGRID) [PMID 25416956]; KRT37 (IntAct/BioGRID) [PMID 32296183]; KRT38 (IntAct/BioGRID) [PMID 25416956, 32296183]; KRT40 (IntAct/BioGRID) [PMID 25416956]; KRT71 (IntAct/BioGRID) [PMID 32296183]; KRT75 (IntAct/BioGRID) [PMID 32296183]; KRT79 (IntAct/BioGRID) [PMID 25416956]; LENG1 (IntAct/BioGRID) [PMID 25416956]; LINC00526 (IntAct) [PMID 25416956]; MAGEB4 (IntAct/BioGRID) [PMID 25416956, 32296183]; MCCD1 (IntAct/BioGRID) [PMID 32296183]; MCM7 (IntAct/BioGRID) [PMID 25416956]; MCRS1 (IntAct/BioGRID) [PMID 25416956, 32296183]; MED11 (IntAct/BioGRID) [PMID 32296183]; MED28 (IntAct/BioGRID/HPRD) [PMID 16189514]; MED4 (IntAct/BioGRID) [PMID 25416956, 32296183]; MEI4 (IntAct/BioGRID) [PMID 32296183]; MEOX2 (IntAct) [PMID 30886144]; METTL15 (IntAct/BioGRID) [PMID 32296183]; MIIP (IntAct/BioGRID) [PMID 32296183].
USHBP1 interacts with MKRN3 (IntAct/BioGRID) [PMID 32296183]; MNS1 (IntAct/BioGRID) [PMID 32296183]; MOS (IntAct/BioGRID) [PMID 25416956, 32296183]; MRPS23 (IntAct/BioGRID) [PMID 25416956]; MXI1 (IntAct/BioGRID) [PMID 26871637]; MYOG (IntAct/BioGRID) [PMID 32296183]; MYOZ1 (IntAct/BioGRID) [PMID 32296183]; NCAPH2 (IntAct/BioGRID) [PMID 25416956]; NDC80 (IntAct/BioGRID/HPRD) [PMID 16189514, 32296183]; NDE1 (IntAct/BioGRID) [PMID 24722188]; NECAB2 (IntAct/BioGRID) [PMID 21516116, 32296183]; NEFL (BioGRID) [PMID 26871637]; NOC4L (IntAct/BioGRID/HPRD) [PMID 16189514]; NUP62 (IntAct/BioGRID) [PMID 32296183]; ODAD3 (IntAct/BioGRID) [PMID 32296183]; OIP5 (IntAct/BioGRID) [PMID 32296183]; OR2T12 (BioGRID) [PMID 25416956]; PARVG (IntAct/BioGRID) [PMID 25416956, 32296183]; PAX6 (IntAct/BioGRID) [PMID 32296183]; PBX4 (IntAct/BioGRID) [PMID 32296183]; PICK1 (IntAct/BioGRID) [PMID 32296183]; PKN1 (IntAct/BioGRID) [PMID 32296183]; PKNOX2 (IntAct/BioGRID) [PMID 32296183]; PMF1 (IntAct/BioGRID) [PMID 25416956]; POLM (IntAct/BioGRID) [PMID 32296183].
USHBP1 interacts with POP5 (IntAct/BioGRID) [PMID 32296183]; PPP1R12C (IntAct/BioGRID) [PMID 32296183]; PPP1R7 (IntAct/BioGRID) [PMID 25416956]; PPP2R5A (IntAct/BioGRID) [PMID 32296183]; PPP2R5D (IntAct/BioGRID) [PMID 25416956]; PRC1 (IntAct/BioGRID/HPRD) [PMID 10688190, 16189514, 19447967]; PRKAA2 (IntAct/BioGRID) [PMID 25416956]; PRNP (BioGRID) [PMID 36543142]; PRR5 (IntAct/BioGRID) [PMID 32296183]; QARS1 (IntAct/BioGRID) [PMID 32296183]; RASAL2 (IntAct/BioGRID) [PMID 25416956]; RBCK1 (HPRD) [PMID 16189514]; RCOR3 (IntAct/BioGRID) [PMID 32296183]; RECK (BioGRID) [PMID 25416956]; RIBC1 (IntAct/BioGRID) [PMID 32296183]; RIBC2 (IntAct/BioGRID/HPRD) [PMID 16189514]; RINT1 (IntAct/BioGRID) [PMID 32296183]; RNF20 (IntAct/BioGRID) [PMID 25416956]; RTP5 (IntAct/BioGRID) [PMID 32296183]; SAPCD2 (IntAct/BioGRID) [PMID 32296183]; SAT1 (IntAct/BioGRID) [PMID 32296183]; SCNM1 (IntAct/BioGRID) [PMID 32296183]; SCT (IntAct/BioGRID) [PMID 32296183]; SEC14L4 (IntAct/BioGRID) [PMID 25416956, 32296183]; SEMA4C (IntAct/BioGRID) [PMID 32296183].
USHBP1 interacts with SERTAD3 (IntAct/BioGRID/HPRD) [PMID 16189514, 19060904, 32296183]; SH2D4A (IntAct/BioGRID) [PMID 25416956]; SHC3 (IntAct/BioGRID) [PMID 32296183]; SLC6A14 (HPRD) [PMID 16189514]; SMARCD1 (IntAct/BioGRID/HPRD) [PMID 16189514, 32296183]; SMARCE1 (IntAct/BioGRID) [PMID 25416956]; SOHLH1 (IntAct/BioGRID) [PMID 32296183]; SPG21 (IntAct/BioGRID) [PMID 32296183]; SRCAP (IntAct) [PMID 32296183]; SRI (IntAct/BioGRID) [PMID 32296183]; STARD3 (HPRD) [PMID 16189514]; STX11 (IntAct/BioGRID) [PMID 25416956]; SYNJ2BP (IntAct/BioGRID) [PMID 25416956, 32296183]; TASOR2 (IntAct/BioGRID) [PMID 32296183]; TCEANC (IntAct/BioGRID) [PMID 32296183]; TCHP (IntAct/BioGRID) [PMID 32296183]; TEKT1 (IntAct/BioGRID) [PMID 32296183]; THADA (IntAct/BioGRID) [PMID 25416956]; THOC1 (IntAct/BioGRID) [PMID 25416956]; TIMM13 (IntAct/BioGRID) [PMID 32296183]; TPRX1 (IntAct/BioGRID) [PMID 32296183]; TRIM25 (BioGRID) [PMID 29117863]; TRIM54 (IntAct/BioGRID) [PMID 25416956, 32296183]; TRIML2 (IntAct/BioGRID) [PMID 32296183]; TSG101 (IntAct/BioGRID) [PMID 25416956].
USHBP1 interacts with TTC23 (IntAct/BioGRID) [PMID 32296183]; TTC9C (IntAct/BioGRID) [PMID 32296183]; TTLL10 (IntAct/BioGRID) [PMID 32296183]; TUBGCP4 (BioGRID) [PMID 16189514]; TXLNA (IntAct/BioGRID) [PMID 25416956, 32296183]; TXLNB (IntAct/BioGRID) [PMID 25416956, 32296183]; UBE2W (IntAct/BioGRID) [PMID 25416956]; UBXN11 (IntAct/BioGRID) [PMID 25416956, 32296183]; USH1C (IntAct/BioGRID/HPRD) [PMID 11311560]; USP2 (IntAct/BioGRID) [PMID 32296183]; VPS28 (IntAct/BioGRID) [PMID 25416956, 26871637]; WARS2 (HPRD) [PMID 16189514]; ZBTB42 (IntAct/BioGRID) [PMID 32296183]; ZFHX3 (IntAct/BioGRID) [PMID 32296183]; ZFYVE26 (IntAct/BioGRID) [PMID 25416956, 32296183]; ZNF417 (IntAct/BioGRID) [PMID 32296183]; ZNF483 (IntAct/BioGRID) [PMID 25416956]; ZNF655 (IntAct/BioGRID) [PMID 32296183]; ZNF688 (BioGRID) [PMID 26871637]; ZNF765 (IntAct/BioGRID) [PMID 25416956]; ZNF785 (BioGRID) [PMID 26871637]; ZNRF2P1 (BioGRID) [PMID 25416956].